Set: PPARGC1A
Species: Homo sapiens
Database: Harmonizome dataset Pathway Commons Protein-Protein Interactions
Description: peroxisome proliferator-activated receptor gamma, coactivator 1 alpha. The protein encoded by this gene is a transcriptional coactivator that regulates the genes involved in energy metabolism. This protein interacts with PPARgamma, which permits the interaction of this protein with multiple transcription factors. This protein can interact with, and regulate the activities of, cAMP response element binding protein (CREB) and nuclear respiratory factors (NRFs). It provides a direct link between external physiological stimuli and the regulation of mitochondrial biogenesis, and is a major factor that regulates muscle fiber type determination. This protein may be also involved in controlling blood pressure, regulating cellular cholesterol homoeostasis, and the development of obesity. [provided by RefSeq, Jul 2008] (NCBI Entrez Gene Database, 10891)
Link: http://www.ncbi.nlm.nih.gov/gene/10891
Set type: interacting protein
Association: protein-protein associations from low-throughput or high-throughput protein-protein interaction data
Measurement: association by data aggregation

Genes (135):
ABCC9 ARHGAP35 ARID1A ARNT2 ATF7 BCL11A BCL6 CACNA1A CAPNS1 CCNT1 CCNT2 CDK6 CDK9 CPSF2 CREBBP CREBZF CSMD1 DDX6 DNAH9 DROSHA E2F3 EBF1 EGFR EHMT1 EIF2AK3
EIF4ENIF1 ELF1 EP300 EPHB6 ERCC5 ESR1 ESR2 ESRRA ESRRG FBXW7 GET1 GSK3B HCFC1 HDAC4 HDAC5 HDAC9 HELZ2 HNF1A HNF4A HSF4 IDI2 IQGAP1 KAT2A KDM2A KIF13B
KMT2B LPAR2 LPAR4 LRPPRC LSM1 MAPK11 MAPK12 MAPK14 MAPK8IP3 MED1 MED12 MED14 MED16 MED17 MED20 MED21 MED23 MED24 MTMR6 MYBBP1A MYEF2 MYOD1 NCOA1 NCOA6 NCOR2
NKRF NR1H4 NR1I2 NR1I3 NR3C1 NR5A2 NRF1 NUCLEOLIN OLA1 OSBPL1A PANX3 PARP12 PCDH9 PIAS1 PLPP3 POLR2A POU2F3 PPARA PPARG PRKAA1 PRKAA2 PRKAB1 PRKAB2 PRKAG1 PRKAG2
PRKAG3 RELA RNF2 RNF34 RXRA SAE1 SENP7 SF1 SFPQ SIN3A SIRT1 SMO SPEN SPTLC2 SRSF2 SRSF4 SRSF5 SRSF6 TBL1XR1 TGS1 THRB TNFRSF8 TP53 TRAF3IP3 TRIB3
UBC USF2 UTP6 WDR35 WNK4 WNT16 YY1 ZMYND8 ZNF443 ZNF746
